Relations of Homo sapiens CAVIN1 in curated interaction databases, through Pathway Commons

CAVIN1 interacts with ACIN1 (BioGRID) [PMID 35831314]; AKAP8 (BioGRID) [PMID 35831314]; ANLN (BioGRID) [PMID 31586073]; ARHGAP21 (IntAct/BioGRID) [PMID 32203420]; ASPH (BioGRID) [PMID 31536960]; ATG16L1 (BioGRID) [PMID 37689310]; ATL3 (BioGRID) [PMID 35831314]; ATP6AP2 (IntAct/BioGRID) [PMID 26496610]; ATP6V1A (BioGRID) [PMID 31536960]; BAD (IntAct/BioGRID) [PMID 31980649]; BAG3 (BioGRID) [PMID 23824909]; BCAP31 (BioGRID) [PMID 35831314]; BCKDHB (BioGRID) [PMID 31536960]; BICD2 (BioGRID) [PMID 35831314]; BMAL1 (IntAct/BioGRID) [PMID 27173435]; BMI1 (IntAct/BioGRID) [PMID 34316702]; BRD2 (BioGRID) [PMID 31753913]; BRD3 (BioGRID) [PMID 30554943, 31753913]; BRD4 (BioGRID) [PMID 32416067]; CANX (IntAct/BioGRID) [PMID 29568061]; CAV1 (IntAct/DIP/BioGRID) [PMID 19726876, 22939629, 24013648, 34079125]; CAV2 (DIP) [PMID 24013648]; CAV3 (IntAct/BioGRID) [PMID 19726876, 28514442, 33961781]; CAVIN2 (IntAct/DIP/BioGRID) [PMID 24013648, 35831314, 36443833]; CAVIN3 (IntAct/DIP/BioGRID) [PMID 24013648, 31332168, 32296183, 33961781].
CAVIN1 interacts with CC2D1A (BioGRID) [PMID 35831314]; CCDC93 (IntAct/BioGRID) [PMID 27173435]; CCHCR1 (IntAct/BioGRID) [PMID 27173435]; CDC37 (IntAct/BioGRID) [PMID 32296183]; CDC42 (BioGRID) [PMID 31871319]; CDCA7L (IntAct/BioGRID) [PMID 32296183]; CFAP57 (IntAct/BioGRID) [PMID 30021884]; CFAP97 (IntAct/BioGRID) [PMID 26496610]; CFTR (IntAct) [PMID 29924966]; CIAO1 (BioGRID) [PMID 37689310]; CKAP5 (IntAct/BioGRID) [PMID 26496610]; CLOCK (IntAct/BioGRID) [PMID 27173435]; COPS2 (BioGRID) [PMID 35831314]; CRBN (IntAct/BioGRID) [PMID 28514442, 33961781]; CSNK2A1 (IntAct/BioGRID) [PMID 32707033]; CTBP1 (IntAct) [PMID 31041561]; CUL7 (BioGRID) [PMID 31343991]; DBN1 (IntAct/BioGRID) [PMID 26496610]; DCAF1 (BioGRID) [PMID 35831314]; DCAF4 (BioGRID) [PMID 37689310]; DET1 (BioGRID) [PMID 37689310]; DHX9 (BioGRID) [PMID 22939629]; DMD (BioGRID) [PMID 22937058]; DNAJA1 (BioGRID) [PMID 35831314]; DNTTIP2 (IntAct/BioGRID) [PMID 32296183].
CAVIN1 interacts with DOT1L (BioGRID) [PMID 35850772]; DPPA4 (BioGRID) [PMID 26687479]; DUX4 (IntAct/BioGRID) [PMID 26816005]; DVL2 (BioGRID) [PMID 31340145]; DYRK1A (BioGRID) [PMID 30773093, 30979931]; DZIP3 (IntAct/BioGRID) [PMID 27173435]; ECT2 (BioGRID) [PMID 31586073]; EEF1G (BioGRID) [PMID 35831314]; EFTUD2 (BioGRID) [PMID 28515276]; EGFR (IntAct/DIP/BioGRID) [PMID 18776048, 23956138]; EIF2B2 (BioGRID) [PMID 35831314]; ELAVL1 (BioGRID) [PMID 19322201]; EPB41L2 (BioGRID) [PMID 35831314]; ERCC6 (BioGRID) [PMID 31722399]; ERRFI1 (DIP) [PMID 18776048]; ESF1 (BioGRID) [PMID 35831314]; EXOC1 (IntAct/BioGRID) [PMID 28514442, 33961781]; EXOC7 (IntAct/BioGRID) [PMID 28514442, 33961781]; EZH2 (BioGRID) [PMID 36517590]; FAM162A (BioGRID) [PMID 22939629]; FAM24B (BioGRID) [PMID 33961781]; FAM9A (IntAct/BioGRID) [PMID 26186194, 28514442, 33961781]; FANCD2 (BioGRID) [PMID 31180492]; FBXO28 (IntAct/BioGRID) [PMID 28514442, 32296183, 33961781]; FHL2 (IntAct/BioGRID) [PMID 28514442, 33961781].
CAVIN1 interacts with FLOT2 (BioGRID) [PMID 22939629]; FMR1 (IntAct) [PMID 31413325]; GGA2 (BioGRID) [PMID 31076515]; GIT2 (IntAct/BioGRID) [PMID 27173435]; GNPDA2 (BioGRID) [PMID 33961781]; GOLGA5 (IntAct/BioGRID) [PMID 27173435]; GOLT1B (IntAct/BioGRID) [PMID 26496610]; GPC1 (BioGRID) [PMID 33961781]; GRIPAP1 (IntAct/BioGRID) [PMID 27173435]; GSK3A (BioGRID) [PMID 36779422]; GSK3B (BioGRID) [PMID 36779422]; GTF3C4 (BioGRID) [PMID 22939629]; H2AC14 (BioGRID) [PMID 35831314]; HAUS6 (IntAct/BioGRID) [PMID 27173435]; HECTD3 (IntAct/BioGRID) [PMID 28514442, 33961781]; HERC2 (BioGRID) [PMID 33961781]; HK1 (BioGRID) [PMID 31536960]; HMG20A (IntAct/BioGRID) [PMID 27173435]; HMGB1 (BioGRID) [PMID 35831314]; HNRNPH1 (BioGRID) [PMID 22939629, 26760575]; HNRNPUL2 (BioGRID) [PMID 35831314]; HSPA1A (BioGRID) [PMID 32687490]; HSPA1B (BioGRID) [PMID 32687490]; HSPA7 (BioGRID) [PMID 32687490]; HSPA8 (IntAct/BioGRID) [PMID 28514442, 32687490, 33961781].
CAVIN1 interacts with HULC (BioGRID) [PMID 32572027]; IGF2BP3 (BioGRID) [PMID 35031058]; ILF2 (BioGRID) [PMID 22939629]; ILF3 (BioGRID) [PMID 22939629]; INO80B (IntAct/BioGRID) [PMID 32296183]; INSYN1 (BioGRID) [PMID 33961781]; JUN (IntAct/BioGRID) [PMID 27173435]; KAT5 (IntAct/BioGRID) [PMID 32296183]; KBTBD6 (BioGRID) [PMID 33961781]; KBTBD7 (BioGRID) [PMID 33961781]; KDM1A (IntAct/BioGRID) [PMID 27173435]; KIF14 (BioGRID) [PMID 31586073]; KIF20A (BioGRID) [PMID 31586073]; KIF23 (BioGRID) [PMID 31586073]; KIF4A (BioGRID) [PMID 35831314]; KIFBP (BioGRID) [PMID 35831314]; KLHL15 (IntAct/BioGRID) [PMID 28514442, 33961781]; KPNB1 (BioGRID) [PMID 35831314]; KRAS (BioGRID) [PMID 34079125]; KRT18 (BioGRID) [PMID 34079125]; KXD1 (BioGRID) [PMID 33961781]; LAMP1 (IntAct/BioGRID) [PMID 29568061, 34079125]; LINC02910 (BioGRID) [PMID 33961781]; LIPE (BioGRID) [PMID 17026959]; MAB21L2 (IntAct/BioGRID) [PMID 30833792].
CAVIN1 interacts with MACROH2A1 (BioGRID) [PMID 35831314]; MAD1L1 (IntAct/BioGRID) [PMID 28514442, 33961781]; MAGI3 (IntAct/BioGRID) [PMID 28514442, 33961781]; MAP1B (BioGRID) [PMID 35831314]; MAX (IntAct/BioGRID) [PMID 27173435]; MB21D2 (IntAct/BioGRID) [PMID 28514442, 33961781]; MBOAT1 (IntAct/BioGRID) [PMID 26496610]; MCC (BioGRID) [PMID 33961781]; MECOM (BioGRID) [PMID 23858473, 30462309]; MEN1 (BioGRID) [PMID 35850772]; MINK1 (IntAct/BioGRID) [PMID 32707033]; MLLT1 (BioGRID) [PMID 35831314]; MMGT1 (IntAct/BioGRID) [PMID 26496610]; MRPL45 (IntAct/BioGRID) [PMID 32296183]; MYBBP1A (BioGRID) [PMID 22939629]; MYC (IntAct/BioGRID) [PMID 21150319, 29467282, 36424410]; MYH14 (IntAct/BioGRID) [PMID 30021884]; MYO10 (BioGRID) [PMID 36861887]; MYO19 (IntAct/BioGRID) [PMID 26496610]; MYO1E (BioGRID) [PMID 35831314]; NBR1 (BioGRID) [PMID 33545068]; NCKAP5L (IntAct/BioGRID) [PMID 27173435]; NDUFA9 (BioGRID) [PMID 31536960]; NDUFS1 (BioGRID) [PMID 31536960]; NDUFV1 (BioGRID) [PMID 31536960].
CAVIN1 interacts with NEURL4 (BioGRID) [PMID 33961781]; NIFK (BioGRID) [PMID 35831314]; NKX2-1 (BioGRID) [PMID 9582279]; NNT (BioGRID) [PMID 31536960]; NOLC1 (BioGRID) [PMID 22939629]; NOP56 (BioGRID) [PMID 22939629]; NPM1 (BioGRID) [PMID 23402259]; NT5C2 (BioGRID) [PMID 35831314]; NUF2 (IntAct/BioGRID) [PMID 27173435]; NUP43 (BioGRID) [PMID 37689310]; NUP62 (BioGRID) [PMID 33961781]; NUPR1 (BioGRID) [PMID 32780723]; OBSL1 (IntAct/BioGRID) [PMID 28514442, 33961781]; OGT (BioGRID) [PMID 32994395]; OIP5 (IntAct/BioGRID) [PMID 27173435]; OLFM3 (IntAct/BioGRID) [PMID 30021884]; P4HA1 (BioGRID) [PMID 31536960]; PAFAH1B1 (BioGRID) [PMID 37689310]; PDPK1 (IntAct/BioGRID) [PMID 31980649]; PES1 (BioGRID) [PMID 35831314]; PFKP (BioGRID) [PMID 35831314]; PHAX (BioGRID) [PMID 35831314]; PHF21A (IntAct/BioGRID) [PMID 27173435]; PHLDB3 (IntAct/BioGRID) [PMID 27173435]; PKN3 (IntAct/BioGRID) [PMID 27173435].
CAVIN1 interacts with PON2 (BioGRID) [PMID 31536960]; POR (BioGRID) [PMID 31536960]; PPM1G (BioGRID) [PMID 35831314]; PPP1CA (BioGRID) [PMID 31332168]; PRC1 (BioGRID) [PMID 31586073]; PRKCZ (BioGRID) [PMID 29491746]; PSMA1 (BioGRID) [PMID 35831314]; PSMD14 (BioGRID) [PMID 30745168]; PSMD9 (IntAct/BioGRID) [PMID 27173435]; PTPN1 (IntAct/BioGRID) [PMID 26496610]; RAB11A (BioGRID) [PMID 37232246]; RAB2A (IntAct/BioGRID) [PMID 26496610]; RAB35 (BioGRID) [PMID 34079125]; RAB5A (IntAct/BioGRID) [PMID 26496610]; RAB5C (IntAct/BioGRID) [PMID 26496610]; RAB7A (IntAct/DIP/BioGRID) [PMID 18776048, 26496610]; RABGAP1L (IntAct/BioGRID) [PMID 27173435]; RABGEF1 (IntAct/BioGRID) [PMID 27173435]; RAC1 (BioGRID) [PMID 31871319]; RAC2 (BioGRID) [PMID 31871319]; RAC3 (BioGRID) [PMID 31871319]; RAD18 (IntAct/BioGRID) [PMID 26496610, 27377895]; RAF1 (BioGRID) [PMID 36244648]; RALBP1 (IntAct/BioGRID) [PMID 31980649]; RARA (BioGRID) [PMID 23402259].
CAVIN1 interacts with RCOR1 (IntAct/BioGRID) [PMID 27173435]; RHOA (BioGRID) [PMID 31871319]; RHOB (BioGRID) [PMID 31871319, 34079125]; RHOC (BioGRID) [PMID 31871319]; RHOD (BioGRID) [PMID 31871319]; RHOF (BioGRID) [PMID 31871319]; RHOG (BioGRID) [PMID 31871319]; RHOH (BioGRID) [PMID 31871319]; RHOJ (BioGRID) [PMID 31871319]; RHOQ (BioGRID) [PMID 31871319]; RHOU (BioGRID) [PMID 31871319]; RHOV (BioGRID) [PMID 31871319]; RND1 (BioGRID) [PMID 31871319]; RND2 (BioGRID) [PMID 31871319]; RND3 (BioGRID) [PMID 31871319]; RNF145 (BioGRID) [PMID 33961781]; RNF4 (BioGRID) [PMID 29180619]; ROR1 (BioGRID) [PMID 33370472]; RPL11 (BioGRID) [PMID 35831314]; RPL21 (IntAct/BioGRID) [PMID 30021884]; RPL23A (BioGRID) [PMID 35831314]; RPL31 (BioGRID) [PMID 35831314]; RPRD1A (IntAct/BioGRID) [PMID 27173435]; RPS4X (BioGRID) [PMID 22939629]; RTN4 (BioGRID) [PMID 35831314].
CAVIN1 interacts with SEMA6A (IntAct/BioGRID) [PMID 30021884]; SIRT1 (BioGRID) [PMID 35831314]; SNAP29 (IntAct/BioGRID) [PMID 26186194, 28514442, 33961781]; SNRNP200 (BioGRID) [PMID 35831314]; SNTB2 (IntAct/BioGRID) [PMID 28514442]; SNU13 (BioGRID) [PMID 22939629]; SOCS3 (BioGRID) [PMID 32548823]; SPANXN2 (IntAct/BioGRID) [PMID 32296183, 33961781]; SPANXN3 (IntAct/BioGRID) [PMID 32296183]; SPCS1 (BioGRID) [PMID 33961781]; SPECC1L (BioGRID) [PMID 33961781]; SQSTM1 (BioGRID) [PMID 33545068]; STAU1 (BioGRID) [PMID 36232890]; SWSAP1 (IntAct) [PMID 31665741]; TAF6 (BioGRID) [PMID 35831314]; TAX1BP1 (BioGRID) [PMID 33545068]; TCOF1 (BioGRID) [PMID 35831314]; TERF2 (IntAct/BioGRID) [PMID 28514442, 33961781]; TFF1 (BioGRID) [PMID 9582279]; TFPT (IntAct/BioGRID) [PMID 27173435]; TGM2 (BioGRID) [PMID 35831314]; THAP11 (IntAct/BioGRID) [PMID 27173435]; THRAP3 (BioGRID) [PMID 35831314]; TLE2 (BioGRID) [PMID 37689310]; TMED10 (BioGRID) [PMID 22939629].
CAVIN1 interacts with TMEM63B (IntAct/BioGRID) [PMID 26496610]; TNFAIP8L1 (IntAct/BioGRID) [PMID 32296183]; TNIK (IntAct/BioGRID) [PMID 32707033]; TPM3 (BioGRID) [PMID 33961781]; TRIM26 (IntAct/BioGRID) [PMID 28514442]; TRIM37 (BioGRID) [PMID 33194618]; TRIM67 (BioGRID) [PMID 36215168]; TRIM72 (BioGRID) [PMID 21343302]; TRMT10C (BioGRID) [PMID 35831314]; TSGA10IP (IntAct/BioGRID) [PMID 32296183]; TSKS (IntAct/BioGRID) [PMID 28514442, 33961781]; TTC5 (IntAct/BioGRID) [PMID 32296183]; TTF1 (BioGRID/HPRD) [PMID 9582279]; TUFT1 (IntAct/BioGRID) [PMID 27173435]; UBC (BioGRID) [PMID 28190767]; UBE2O (IntAct/BioGRID) [PMID 28514442, 33961781, 34921745, 36443833]; UBR5 (BioGRID) [PMID 35831314]; UQCRC1 (BioGRID) [PMID 31536960]; UTRN (IntAct/BioGRID) [PMID 28514442, 33961781]; VAMP5 (IntAct/BioGRID) [PMID 30833792]; VAPA (IntAct/BioGRID) [PMID 26496610]; VPS50 (IntAct/BioGRID) [PMID 27173435]; VPS51 (IntAct/BioGRID) [PMID 27173435]; VPS53 (IntAct/BioGRID) [PMID 27173435]; XRCC4 (BioGRID) [PMID 35831314].
CAVIN1 interacts with YAF2 (IntAct/BioGRID) [PMID 32296183]; YAP1 (BioGRID) [PMID 25796446]; YEATS4 (IntAct/BioGRID) [PMID 27173435]; YIPF5 (IntAct/BioGRID) [PMID 26496610]; YWHAE (BioGRID) [PMID 35831314]; ZBTB1 (IntAct/BioGRID) [PMID 28514442, 33961781]; ZBTB18 (IntAct) [PMID 35800763]; ZCCHC10 (IntAct/BioGRID) [PMID 32296183, 33961781]; ZDHHC5 (IntAct) [PMID 31402609]; ZFP1 (IntAct/BioGRID) [PMID 32296183]; ZNF148 (BioGRID/HPRD) [PMID 10727401]; ZNF585A (BioGRID) [PMID 26496610]; ZNF622 (IntAct/BioGRID) [PMID 28514442, 33961781]; ZRANB1 (BioGRID) [PMID 35944360]; ZSCAN21 (IntAct/BioGRID) [PMID 32296183]; ZZEF1 (IntAct/BioGRID) [PMID 28514442, 33961781].